Disease: breast carcinoma in situ
Species: Rattus norvegicus
Database: Rat Genome Database disease ontology annotations
Description: An in situ carcinoma that is located in the breast.
Identifier: DOID:8791
Synonyms: carcinoma in situ of breast; non-infiltrating carcinoma of breast
Parent terms: is a breast carcinoma; is a in situ carcinoma
Child terms with annotated genes: ductal carcinoma in situ (56); lobular neoplasia (2); mammary Paget's disease (1)
Evidence codes: ISO sequence orthology

Genes annotated directly (1):
- Igf2r (insulin-like growth factor 2 receptor): ISO PMID:8649861

Further genes annotated to more specific terms (57):
Socs3, Ptk2, Erbb3, Gen1, Hif1a, Nbn, Src, Tff1, Bcl2, Cdkn1a, Tymp, Ptgs2, Slc2a1, Vegfa, Timp2, Pgr, Rela, Stat5a, Tert, Bnip3, Notch4, Rb1, Ptges, Ar, Lztr1,
Ccnd2, Mmp9, Flt1, Palb2, Areg, Erbb4, Birc5, Ca9, Socs1, Socs2, Brca1, St14, Fosl1, Msh6, Top2a, Tp53, Hoxb13, Mmp2, Klk10, Casp6, Akr1c3, Msh2, Ang, Prkca, Sdha,
Anxa1, Ccnd1, Erbb2, Timp4, Pak2, Ldhb, Brca2
